Compound: D-alpha-Methyldopa
Species: Homo sapiens
Database: Probes & Drugs

Targets (17):
- ALOX15 (arachidonate 15-lipoxygenase): biochemical pActivity 5.8
- CYP2C9 (cytochrome P450 family 2 subfamily C member 9): biochemical pActivity 4.6
- CYP3A4 (cytochrome P450 family 3 subfamily A member 4): biochemical pActivity 5.6
- FBXO3 (F-box protein 3): biochemical pActivity 5.05
- FFP: biochemical pActivity 4.65
- HIF1A (hypoxia inducible factor 1 subunit alpha): biochemical pActivity 5.2
- HPGD (15-hydroxyprostaglandin dehydrogenase): biochemical pActivity 5.0
- HSD17B10 (hydroxysteroid 17-beta dehydrogenase 10): biochemical pActivity 6.25
- KDM4E (lysine demethylase 4E): biochemical pActivity 5.22
- LMNA (lamin A/C): biochemical pActivity 6.5
- MAPK1 (mitogen-activated protein kinase 1): biochemical pActivity 4.4
- MAPT (microtubule associated protein tau): biochemical pActivity 5.42
- NFKB1 (nuclear factor kappa B subunit 1): biochemical pActivity 5.75
- PHKA2 (phosphorylase kinase regulatory subunit alpha 2): biochemical pActivity 5.9
- RECQL (RecQ like helicase): biochemical pActivity 4.8
- TDP1 (tyrosyl-DNA phosphodiesterase 1): biochemical pActivity 6.0
- THRB (thyroid hormone receptor beta): biochemical pActivity 6.6
